rno-miR-98-5p
Rattus norvegicus, miRDB v6.0

Method: targets predicted by MirTarget, scored from 50 to 100; a score above 80 is most likely real

Predicted targets, score 80 to 90 (91):
Ndst2, Nphp3, Il6, Mycn, Rdx, Med8, Irs2, B3gnt7, Smarcad1, Sec16b, C15h8orf58, Begain, Fam135a, Nipal4, B3galt1, Fnip1, Stk40, Pbx2, Liph, P4ha2, Cercam, Kdm3a, Abcb9, Fras1, Apbb3,
Mier1, Amt, Soat2, Mycbp, Dcaf15, Tmem198b, Plekho1, Tnfrsf1b, Zmat4, Cnot6l, Grid2ip, Prl3b1, Slc35d2, Zfp275, Thoc2, Rasgrp1, Snx16, Rfx6, Saxo2, Ago3, Tgfbr1, Ints2, Aen, Limd2, Lipt2,
Plekha8, Rcn1, Kif2b, Itgal, Cd244l1, Smim3, Zfp282, Drc5, Ercc6, Mapk8, Dtx2, Elp1, Slc12a9, Olr1, Hip1, Cbx2, Ngf, Mdfi, Cldn12, Slc6a1, Fzd4, Scyl3, Taf9b, Virma, B3galt4,
Clasp2, Dcph1, Prtg, Kctd17, Gpr132, Efhd2, Hectd2, Ppargc1b, Map4k3, Prmt2ip, Brd3, Ammecr1l, Tbkbp1, Wnt9b, Ddi2, Slc20a1

Predicted targets, score 90 to 100 (55):
Acer1, Acvr1c, Adamts12, Adamts15, Adrb2, Adrb3, Ahctf1, Arhgap12, Ccdc134, Cdc34, Coil, Col4a1, Ddx19a, Ddx19b, Edn1, Ehhadh, Faslg, Fbxl12, Fign, Gatm, Gng5, Gxylt1, Has2, Hic2, Igf2bp2,
Kiaa0930, Lin28a, Lrig2, Mapk6, Masp1, Msantd5, Nme4, Nme6, Pald1, Pbx1, Pbx3, Pgrmc1, Pla2g3, Prpf38b, Ptafr, Pxdn, Rab11fip4, Rpusd3, Slc2a12, Snn, Tmem65, Tmprss2, Tspan5, Tyk2, Vstm5,
Wnt9a, Xkr8, Zfp512b, Zfp583, Zfyve26

Transcript models since retired from RefSeq, score 80 or more (1):
- NM_053484
